semen
Homo sapiens, TISSUES (Jensen lab), knowledge channel; confidence from 1 to 5

A viscid whitish fluid of the male reproductive tract consisting of spermatozoa suspended in secretions of accessory glands.

Identifier: BTO:0001230
Parent terms: part of male reproductive system
Child terms with annotated genes: seminal plasma (6); spermatocyte (1); spermatozoon (25)
Aspect: BrendaTissueOBO

Genes annotated directly: confidence 4, UniProtKB-RC (38):
H3C6 H3C12 WARS1 H3C10 SPINK2 OR7A10 H3C2 H3C4 PRSS8 PRM2 CCIN H3C3 H3C1 PTGDS CD84 EXO1 RLN1 OR7A5 SPACA3 USPL1 IZUMO4 PPP6R3 H3C8 DNAI1 PAEP
ATP1B1 LTF WFDC2 SPATA6 H3C11 H3C7 RLN2 ODF1 CD46 XPA SPOCK1 AKAP3 AKAP4
